# AAUUCUC

Organism: Homo sapiens
Source: miEAA, miRBase Seed family mature

microRNAs (1):
hsa-miR-5571-5p
